Gene list: MP:0000273 overriding aortic valve
Species: Mus musculus
Database: Enrichr library MGI Mammalian Phenotype 2017
Set type: genes associated with a phenotype

Genes (38):
Hoxa1, Hic2, Vegfa, Hectd1, Kif7, Pcnt, Hey2, Cited2, Zfpm2, Adamts6, Qrich1, Ephb4, Sufu, Gbx2, Pdgfrb, Ntf3, Fgfr2, Dctn5, Tll1, Fbln1, Nprl3, Tab1, Ap2b1, Dnm2, Smad6,
Smarca4, Adam19, Pigv, Crkl, Fgf15, Ackr3, Phc1, Mecom, Kat6a, Trip11, Myh10, Ece1, Edn1
